Organism: Mus musculus
Source: miEAA, GO Annotations indirect mature

microRNAs (10):
mmu-miR-124-3p mmu-miR-136-5p mmu-miR-15a-5p mmu-miR-26a-5p mmu-miR-329-3p mmu-miR-362-3p mmu-miR-466i-3p mmu-miR-486a-5p mmu-miR-486b-5p mmu-miR-582-5p

microRNA set: podosome assembly (GO:0071800)
